HOXA4 (homeobox A4)
Homo sapiens, ChEA3 tissue library, fibroblast

Content: genes co-expressed with the factor in samples of this tissue

Co-expressed genes (300):
FIMP1, ACCS, CAMK2A, DNAJC8P1, TEKT3, SNTG1, ART4, RAB6D, ADAM3A, FBXL12, ZC3H15, CHCHD2P6, HBG1, ZNF579, PCMTD1, P4HA3, CCT6B, AP000281.1, THTPA, RP11-467I20.3, RP11-254G11.1, RPL13AP17, RPL31P11, FAM221B, GTPBP8,
CTC-543D15.1, HOXB7, RASGRF2, RP9, NOS3, MTMR1, SPINK1, MUC12, RP11-367E12.4, PEX14, POU5F2, PTGDR2, NOA1, NUDT22, C2orf76, RPP14, CHFR, WSCD2, AKIRIN2, RPSAP26, RP11-302I18.1, CTB-50L17.14, MINAR2, SPIRE2, RPUSD3,
DMAC2, RHEX, UBL4A, DENND5B, RAD51, PRND, PLA2G7, SEPTIN9, AC000095.12, GBP6, FAABTP, D2HGDH, TPRKB, RPL10P3, PRDM6, CUL2, GUSBP2, DZANK1, AAMDC, BRAP, NDST3, FKBP2, NPAS2, RP5-1099D15.1, ITGA1,
TRMT10B, CD40LG, CSNK2A1, GP1BB, CAMK1, SOX6, MRPL48, RP11-64B16.2, CEP44, DMBX1, TAF7L, PHKG2, NENF, AKAP5, TMEM14B, SEPSECS, ITGAL, SHKBP1, GRM6, TSTD2, SLC19A1, RPL21P119, DDRGK1, TUFM, CAPN10,
HOXB6, ZNF765, EFHB, TRMT2A, SRRM4, AK7, GFER, UBE2E3, CARM1LP, CCDC137, CARD19, MATCAP1, ALDH3A2, MRPL20, TRAPPC2L, PSMB1, OPRM1, SIX1, PSTPIP1, SSU72, PSMC1P1, KLC3, PRELID1, BLOC1S4, TBCB,
RCOR1, KDELR2, FAH, RMND5B, LRRC17, HSD17B10, NSA2, HOXB2, TOR1A, SMIM10, NME4, SMIM15, TRIM69, SVBP, MAP3K1, FAM185A, FTSJ1, RAMP3, EOLA1, PCDHB16, RP11-586D19.1, COX15, KIZ, PYURF, HSPA4L,
NRIP2, KRT10, RAB2A, SYTL3, MOG, RP11-432M8.14, B3GNTL1P1, BAD, REXO1L10P, TSC22D1, PGAM5, GTF3C2, RP11-23A22.1, RP11-56P9.10, PCMT1, TFG, IFNAR1, RSPH3, METAP1D, TEDDM1, RP1-20I3.3, HACD1, FLG2, MINPP1, MPV17L2,
NAA10, EMC3, RP5-926E3.1, CLEC1A, MEPCE, MCUR1, KB-288A10.19, RP13-585F24.1, C11orf24, GLRX3, BASP1, OPN3, HMGB3P23, ZNF524, PRMT6, RP11-321E2.7, FEZ1, KNOP1P3, POPDC3, GUK1, GSTO1, HSD11B1L, SARAF, RP11-561B11.2, NDUFA1,
AP3S1, RAB1A, SSX9P, CTA-85E5.7, CARD16, RP11-344N17.15, ADCY2, RP11-344N17.3, ANKRD19P, BOK, YWHAQ, DYNLL2, ETFDH, YIF1A, RP11-252P18.1, DNAAF10, SIVA1, RNASE3, OR13C6P, CD9, DHRS4, CD58, RP11-153I24.5, DASS-161H22.6, RNASE2,
MYDGF, DNAJA1, DCTN6, ATP1B3, OR2S1P, AL049829.1, TIMP1, GPR155, TRPM3, RP11-423H2.1, SNAP47, SLC25A24, PHYH, KDELR3, CISD3, DEFB123, MRPL34, CCDC22, FKBP7, NDUFAB1, GNG5, SLC35B2, RP11-323A7.1, GLYAT, LOC102724594,
EIF3K, PHLDB3, EMC6, PPIAP21, TYW2, ARPC2, RP11-46I8.1, PDIA3, SH2D4A, BORCS6, VTI1B, WLS, PRPSAP1, RP11-597G23.1, PDIA2, CREBL2, TMEM160, RP11-467L19.6, PDGFRL, DCUN1D5, RP11-1042B17.4, SLC60A1, METAP2, CBX3, KCTD18,
TNFAIP8, C11orf21, FST, FTHL18P, ATP6V1G2-DDX39B, AREL1, LLNLR-285B5.1, ADPRS, CC2D2A, RPL10AP6, PDCD5, ATP5MK, UNC50, SDF2L1, TSPAN3, DEFB104A, WHR1B, RP11-91K8.2, RP11-144A16.4, CLTA, ARPC5, DUX4L21, CROCCP3, CD59, RP11-763B22.3
